Organism: Mus musculus
Source: Gene Ontology annotations
Aspect: cellular component
Evidence codes: IDA direct assay; IEA electronic annotation; IMP mutant phenotype; ISO sequence orthology; ISS sequence or structural similarity

Genes annotated directly (24):
- Ank3 (ankyrin 3, epithelial): located in, IDA PMID:11724816; IDA (part of sensory neuron of dorsal root ganglion) PMID:28426968; ISO
- Bcan (brevican): located in, ISO
- Bin1 (bridging integrator 1): located in, ISS; ISO
- Cdh1 (cadherin 1): located in, IDA PMID:20237282
- Cntn2 (contactin 2): located in, IDA PMID:12963709
- Dag1 (dystroglycan 1): located in, IMP PMID:12797959
- Dlg1 (discs large MAGUK scaffold protein 1): located in, IDA PMID:20237282
- Hapln2 (hyaluronan and proteoglycan link protein 2): located in, IDA PMID:20181608
- Iqschfp (Iqcj and Schip1 fusion protein): located in, IDA PMID:18550753
- Kcnk2 (potassium channel, subfamily K, member 2): located in, ISS; ISO
- Kcnk4 (potassium channel, subfamily K, member 4): located in, ISS; ISO
- Kcnq2 (potassium voltage-gated channel, subfamily Q, member 2): is active in, IDA PMID:14762142 | located in, IDA PMID:16525039
- Kcnq3 (potassium voltage-gated channel, subfamily Q, member 3): is active in, IDA PMID:14762142 | located in, IDA PMID:16525039
- Myoc (myocilin): located in, IDA PMID:23897819
- Nfasc (neurofascin): located in, IDA PMID:19185024; ISO; IEA
- Nrcam (neuronal cell adhesion molecule): located in, ISO
- Scn1a (sodium channel, voltage-gated, type I, alpha): located in, IDA (part of cerebellum white matter) PMID:17537961; IDA (part of corpus callosum) PMID:17537961
- Scn1b (sodium channel, voltage-gated, type I, beta): located in, IDA (part of sciatic nerve) PMID:15102918; ISO
- Scn2a (sodium channel, voltage-gated, type II, alpha): located in, ISO
- Scn2b (sodium channel, voltage-gated, type II, beta): is active in, ISO; IEA
- Scn8a (sodium channel, voltage-gated, type VIII, alpha): located in, IDA PMID:11807096; ISO; IEA
- Scn9a (sodium channel, voltage-gated, type IX, alpha): located in, IEA; ISO
- Spock1 (sparc/osteonectin, cwcv and kazal-like domains proteoglycan 1): located in, IDA PMID:10842087
- Sptbn4 (spectrin beta, non-erythrocytic 4): is active in, IMP PMID:16687515 | located in, IDA PMID:11807096; ISO; IEA

GO term: node of Ranvier
An axon part that is a gap in the myelin where voltage-gated sodium channels cluster and saltatory conduction is executed.
Identifier: GO:0033268
Parent terms: is a cellular anatomical structure; part of main axon
